Organism: Mus musculus
Source: miEAA, miRTarBase mature

microRNAs (2):
mmu-miR-17-5p, mmu-miR-340-5p

microRNA set: Slc44a5
